RAN (Homo sapiens): relations recorded in curated interaction databases

RAN interacts with AAR2 (BioGRID) [PMID 28515276]; ABL1 (BioGRID/HPRD) [PMID 11420673]; ACE2 (BioGRID) [PMID 36057605]; ACLY (BioGRID) [PMID 35831314]; ACOT7 (BioGRID) [PMID 35831314]; ACTB (IntAct) [PMID 15047060]; ACTG1 (BioGRID) [PMID 26344197]; ACTL7B (IntAct) [PMID 32814053]; ADAL (IntAct) [PMID 32814053]; ADAMTSL4 (IntAct) [PMID 32814053]; ADARB1 (BioGRID) [PMID 32433965]; ADRB2 (BioGRID) [PMID 23798571, 24561123]; AFG2A (BioGRID) [PMID 35271311]; AGL (BioGRID) [PMID 26344197]; AGR2 (BioGRID) [PMID 30575818]; AIMP1 (BioGRID) [PMID 35831314]; AIMP2 (BioGRID) [PMID 35546148]; AK8 (IntAct) [PMID 32814053]; AKIRIN1 (IntAct/BioGRID) [PMID 28514442]; AKIRIN2 (IntAct/BioGRID) [PMID 28514442, 33961781, 34711951, 35271311]; ALDOA (BioGRID) [PMID 34133714]; ALG13 (BioGRID) [PMID 34133714]; ALKBH3 (IntAct) [PMID 32814053]; AMDHD2 (IntAct) [PMID 32814053]; ANKRD27 (IntAct) [PMID 29748336].
RAN interacts with ANKRD49 (IntAct) [PMID 24855949]; ANLN (BioGRID) [PMID 31586073]; ANXA1 (IntAct) [PMID 15047060]; ANXA2 (IntAct) [PMID 15047060]; ANXA4 (IntAct) [PMID 32814053]; ANXA6 (IntAct) [PMID 15047060]; AP2M1 (BioGRID) [PMID 35831314]; AP2S1 (BioGRID) [PMID 35271311]; APOBEC4 (IntAct) [PMID 32814053]; AR (DIP/BioGRID/HPRD) [PMID 10400640, 18565325, 32814769]; ARAF (BioGRID) [PMID 29777862]; ARHGAP1 (IntAct) [PMID 29748336]; ARL6IP4 (IntAct) [PMID 32814053]; ASAP2 (HPRD) [PMID 10022920]; ASB16 (BioGRID) [PMID 24337577]; ASB2 (BioGRID) [PMID 24337577]; ASCL4 (IntAct) [PMID 32814053]; ASH2L (BioGRID) [PMID 35271311]; ASXL1 (BioGRID) [PMID 36180891]; ASXL2 (BioGRID) [PMID 36180891]; ASXL3 (BioGRID) [PMID 36180891]; ATF1 (BioGRID) [PMID 25192599]; ATG10 (IntAct) [PMID 32814053]; ATP5F1A (IntAct) [PMID 15047060]; ATXN3 (BioGRID) [PMID 30455355].
RAN interacts with BAAT (IntAct) [PMID 32814053]; BAG1 (BioGRID) [PMID 34428256]; BAG5 (BioGRID) [PMID 32850835]; BAP1 (BioGRID) [PMID 35446349]; BAZ1A (IntAct/BioGRID) [PMID 30021884]; BCAR1 (BioGRID) [PMID 11032817]; BCHE (IntAct) [PMID 32814053]; BIRC3 (BioGRID) [PMID 30948266]; BIRC5 (IntAct/BioGRID) [PMID 23251006]; BMI1 (IntAct) [PMID 34316702]; BMPR1A (BioGRID) [PMID 27684187]; BMPR1B (BIND/HPRD) [PMID 15761153]; BRCA1 (BioGRID) [PMID 26831064]; BRD4 (BioGRID) [PMID 31239290, 32416067]; BRD7 (BioGRID) [PMID 35271311]; BRWD1 (IntAct) [PMID 32814053]; BTBD9 (IntAct) [PMID 32814053]; BTF3 (BioGRID) [PMID 33644029]; BTRC (BioGRID) [PMID 36199071]; C10orf88 (IntAct) [PMID 32814053]; C11orf54 (IntAct) [PMID 32814053]; C1D (IntAct) [PMID 32814053]; C3orf36 (IntAct) [PMID 32814053]; CAP1 (BioGRID) [PMID 35831314]; CAPN1 (BioGRID) [PMID 35831314].
RAN interacts with CAPN2 (IntAct) [PMID 32814053]; CAPN3 (IntAct) [PMID 32814053]; CBX1 (HPRD) [PMID 17158748]; CBX4 (IntAct) [PMID 32814053]; CBX5 (HPRD) [PMID 17158748]; CCDC43 (BioGRID) [PMID 35271311]; CCDC88A (IntAct/BioGRID) [PMID 26496610]; CCNF (BioGRID) [PMID 36114006]; CCT2 (BioGRID) [PMID 35831314]; CD209 (IntAct) [PMID 32814053]; CD4 (IntAct) [PMID 15047060]; CDC73 (BioGRID) [PMID 27462432]; CDCA2 (IntAct/BioGRID) [PMID 28514442, 33961781]; CDH1 (BioGRID) [PMID 25468996]; CDK2 (BioGRID) [PMID 21319273]; CDK9 (BioGRID) [PMID 26209609]; CDKN1B (IntAct) [PMID 15057270]; CDKN2A (IntAct) [PMID 24855949]; CDS2 (IntAct) [PMID 32814053]; CEP126 (IntAct/BioGRID/HPRD) [PMID 16169070]; CEP170P1 (IntAct/BioGRID) [PMID 26496610]; CFAP100 (IntAct) [PMID 32814053]; CFTR (IntAct/BioGRID) [PMID 17110338, 29924966, 31324722, 36012204]; CHD3 (BioGRID) [PMID 35831314]; CHMP4C (BioGRID) [PMID 31586073].
RAN interacts with CHMP7 (IntAct) [PMID 32814053]; CIAO2B (IntAct) [PMID 32814053]; CIMAP1D (IntAct) [PMID 32814053]; CIT (BioGRID) [PMID 31586073]; CNBP (BioGRID) [PMID 35271311]; CNST (IntAct) [PMID 32814053]; COA7 (IntAct) [PMID 32814053]; CPSF2 (BioGRID) [PMID 35831314]; CRCT1 (IntAct) [PMID 32814053]; CREB1 (BioGRID) [PMID 35831314]; CROT (IntAct) [PMID 32814053]; CRY2 (BioGRID) [PMID 25756610]; CSE1L (IntAct/BioGRID/HPRD) [PMID 9323134, 9428644, 10523667, 11024021, 26344197, 35831314]; CSNK2B (IntAct) [PMID 29748336]; CTCF (BioGRID) [PMID 30459231]; CTNNB1 (IntAct) [PMID 32814053]; CUL2 (BioGRID) [PMID 35831314]; CUL3 (BioGRID) [PMID 35563538]; CUL7 (BioGRID) [PMID 24711643]; CYLD (BioGRID) [PMID 27591049]; DCAF8 (IntAct/BioGRID) [PMID 22500989, 35271311]; DDRGK1 (BioGRID) [PMID 32807901]; DDX21 (HPRD) [PMID 17158748]; DDX3X (IntAct) [PMID 15047060]; DDX5 (IntAct) [PMID 15047060].
RAN interacts with DEK (HPRD) [PMID 17158748]; DHRS2 (IntAct) [PMID 15047060]; DHX15 (BioGRID) [PMID 35831314]; DHX36 (IntAct) [PMID 32814053]; DIS3 (BioGRID) [PMID 26344197]; DLGAP5 (IntAct/BioGRID) [PMID 28514442, 33961781]; DNAJA3 (IntAct) [PMID 32814053]; DNAJC7 (BioGRID) [PMID 35831314]; DPF1 (IntAct) [PMID 32814053]; DPYSL2 (BioGRID) [PMID 35831314]; DPYSL5 (IntAct) [PMID 32814053]; DSP (BioGRID) [PMID 35831314]; DST (IntAct) [PMID 29748336]; DTX3 (BioGRID) [PMID 33403043]; DUX4 (IntAct/BioGRID) [PMID 26816005]; DYRK2 (IntAct) [PMID 32707033]; ECPAS (BioGRID) [PMID 35271311]; EED (BioGRID) [PMID 24457600]; EEF1A1 (BioGRID) [PMID 35831314]; EEF1A2 (BioGRID) [PMID 35831314]; EEF1B2 (IntAct) [PMID 15047060]; EEF1DP3 (IntAct) [PMID 32814053]; EEF2 (BioGRID) [PMID 35831314]; EFTUD2 (BioGRID) [PMID 28515276, 35831314]; EIF1AX (IntAct/HPRD) [PMID 11447110, 23435562].
RAN interacts with EIF2S2 (BioGRID) [PMID 27082860]; EIF3B (IntAct) [PMID 15047060]; EIF3C (IntAct) [PMID 15047060]; EIF3D (IntAct) [PMID 15047060]; EIF3E (IntAct) [PMID 15047060]; EIF3I (IntAct/BioGRID) [PMID 15047060, 26344197]; EIF3K (IntAct) [PMID 15047060]; EIF3M (IntAct) [PMID 15047060]; EIF4A1 (IntAct) [PMID 29748336]; EIF4A2 (IntAct) [PMID 15047060]; EIF4A3 (BioGRID) [PMID 23084401]; EIF6 (BioGRID) [PMID 26344197]; ELAVL1 (BioGRID) [PMID 19322201]; ELL2 (IntAct) [PMID 32814053]; ENO1 (IntAct) [PMID 15047060]; EP300 (BioGRID/HPRD) [PMID 12649209, 33742100]; EPRS1 (BioGRID) [PMID 35831314]; ESR1 (BioGRID) [PMID 22266855]; ESR2 (IntAct/BioGRID) [PMID 21951318, 29509190]; EXOSC2 (BioGRID) [PMID 22939629, 26344197]; EZH2 (BioGRID) [PMID 36517590]; FAM135B (IntAct) [PMID 32814053]; FAM9A (IntAct) [PMID 32814053]; FANCD2 (BioGRID) [PMID 31180492]; FARSB (IntAct) [PMID 15047060].
RAN interacts with FBXW7 (BioGRID) [PMID 33658012]; FGD5 (IntAct) [PMID 32814053]; FLNB (BioGRID) [PMID 35831314]; FN1 (BioGRID) [PMID 19738201]; FNDC3A (BioGRID) [PMID 32963011]; FOLR1 (BioGRID) [PMID 34185411]; FOXO1 (BioGRID) [PMID 36964488]; FUS (BioGRID) [PMID 25192599]; FYN (IntAct) [PMID 32814053]; FZR1 (BioGRID) [PMID 33306668]; G6PD (BioGRID) [PMID 35831314]; GAB2 (IntAct/BioGRID) [PMID 31980649]; GABPB1 (IntAct) [PMID 24855949, 32814053]; GADD45G (HPRD) [PMID 15383276]; GAPDH (IntAct/BioGRID) [PMID 15047060, 35831314]; GARS1 (BioGRID) [PMID 35831314]; GATA4 (BioGRID) [PMID 35182466]; GIT1 (HPRD) [PMID 15383276]; GLE1 (BioGRID) [PMID 35271311]; GLYR1 (IntAct) [PMID 32814053]; GNAI2 (IntAct) [PMID 15047060]; GRSF1 (BioGRID) [PMID 35271311]; GSTM3 (BioGRID) [PMID 35831314]; H1-1 (HPRD) [PMID 17158748]; H1-2 (BioGRID/HPRD) [PMID 17158748, 35831314].
RAN interacts with H1-5 (IntAct/BioGRID) [PMID 30021884]; H2AX (BioGRID/HPRD) [PMID 17158748, 33961781]; H2BC10 (IntAct/HPRD) [PMID 15047060, 17158748]; H2BC4 (IntAct/HPRD) [PMID 15047060, 17158748]; H2BC6 (IntAct/HPRD) [PMID 15047060, 17158748]; H2BC7 (IntAct/HPRD) [PMID 15047060, 17158748]; H2BC8 (IntAct/HPRD) [PMID 15047060, 17158748]; H2BC9 (IntAct/BioGRID) [PMID 30021884]; H3-3A (HPRD) [PMID 17158748]; H3-3B (HPRD) [PMID 17158748]; H3-4 (IntAct/BioGRID) [PMID 30021884]; H3-5 (IntAct) [PMID 32814053]; H3C1 (IntAct/BioGRID) [PMID 21179020, 26527279]; H3C10 (IntAct/BioGRID) [PMID 21179020, 26527279]; H3C11 (IntAct/BioGRID) [PMID 21179020, 26527279]; H3C12 (IntAct/BioGRID) [PMID 21179020, 26527279]; H3C2 (IntAct/BioGRID) [PMID 21179020, 26527279]; H3C3 (IntAct/BioGRID) [PMID 21179020, 26527279]; H3C4 (IntAct/BioGRID) [PMID 21179020, 26527279]; H3C6 (IntAct/BioGRID) [PMID 21179020, 26527279]; H3C7 (IntAct/BioGRID) [PMID 21179020, 26527279]; H3C8 (IntAct/BioGRID) [PMID 21179020, 26527279]; H4C1 (IntAct/BioGRID) [PMID 30021884, 30804502]; H4C11 (IntAct/BioGRID) [PMID 30021884, 30804502]; H4C12 (IntAct/BioGRID) [PMID 30021884, 30804502].
RAN interacts with H4C13 (IntAct/BioGRID) [PMID 30021884, 30804502]; H4C14 (IntAct/BioGRID) [PMID 30021884, 30804502]; H4C15 (IntAct/BioGRID) [PMID 30021884, 30804502]; H4C16 (IntAct/BioGRID) [PMID 30021884, 30804502]; H4C2 (IntAct/BioGRID) [PMID 30021884, 30804502]; H4C3 (IntAct/BioGRID) [PMID 30021884, 30804502]; H4C4 (IntAct/BioGRID) [PMID 30021884, 30804502]; H4C5 (IntAct/BioGRID) [PMID 30021884, 30804502]; H4C6 (IntAct/BioGRID) [PMID 30021884, 30804502]; H4C8 (IntAct/BioGRID) [PMID 30021884, 30804502]; H4C9 (IntAct/BioGRID) [PMID 30021884, 30804502]; HAUS8 (IntAct) [PMID 32814053]; HBP1 (BioGRID) [PMID 29911972]; HCFC1 (BioGRID) [PMID 35831314]; HDAC1 (BioGRID/HPRD) [PMID 17158748, 35831314]; HDAC2 (BioGRID) [PMID 35831314]; HDAC5 (BioGRID) [PMID 21081666]; HDAC6 (BioGRID) [PMID 35676659]; HDGF (BioGRID) [PMID 21907836]; HDLBP (BioGRID) [PMID 36244648]; HELLS (IntAct) [PMID 32814053]; HERC5 (BioGRID) [PMID 24693865]; HEXIM1 (BioGRID) [PMID 29845934]; HNRNPA1 (IntAct) [PMID 15047060]; HNRNPA2B1 (IntAct/BioGRID) [PMID 15047060, 35831314].
RAN interacts with HNRNPD (IntAct) [PMID 15047060]; HNRNPH1 (IntAct/BioGRID) [PMID 15047060, 35831314]; HNRNPU (BioGRID) [PMID 35271311]; HSF1 (BioGRID) [PMID 36339263]; HSP90AA1 (IntAct) [PMID 15047060]; HSP90AB1 (IntAct) [PMID 15047060]; HSPA1A (BioGRID) [PMID 32687490, 35831314]; HSPA1B (BioGRID) [PMID 32687490, 35831314]; HSPA5 (BioGRID) [PMID 35831314]; HSPA6 (BioGRID/HPRD) [PMID 17158748, 35831314]; HSPA7 (BioGRID) [PMID 32687490, 35831314]; HSPA8 (IntAct/BioGRID) [PMID 15047060, 27684187, 32687490, 35831314]; HSPA9 (BioGRID) [PMID 35831314]; HSPD1 (IntAct) [PMID 15047060]; HTT (IntAct) [PMID 32814053]; IARS1 (BioGRID) [PMID 35831314]; IGSF3 (IntAct/BioGRID) [PMID 30021884]; IKBIP (IntAct/BioGRID) [PMID 28514442]; IKBKB (IntAct/BioGRID) [PMID 25852190]; IKBKG (BioGRID) [PMID 30254148]; ILF3 (HPRD) [PMID 15254228]; ILK (IntAct/BioGRID) [PMID 25852190]; INPPL1 (BioGRID) [PMID 35271311]; INS (BioGRID) [PMID 32457219]; IPO11 (BioGRID) [PMID 11032817, 15545318].
RAN interacts with IPO13 (IntAct/BioGRID/HPRD) [PMID 11447110, 17828378, 21139563, 23435562]; IPO4 (BioGRID) [PMID 35271311]; IPO5 (BioGRID/HPRD) [PMID 9114010, 10944119, 26344197, 35271311]; IPO7 (BioGRID/HPRD) [PMID 9214382, 10944119, 11024021, 26344197, 35271311]; IPO9 (IntAct/BioGRID) [PMID 26344197, 28514442, 35271311]; ISG15 (BioGRID) [PMID 16009940, 33024031]; ITGA4 (BioGRID) [PMID 22623428]; JMJD7 (IntAct) [PMID 32814053]; JPT1 (IntAct) [PMID 32814053]; JUN (IntAct) [PMID 25609649]; KAT6A (BioGRID) [PMID 36180891]; KCTD17 (IntAct) [PMID 32814053]; KDF1 (BioGRID) [PMID 32239614]; KDM1A (BioGRID) [PMID 35831314]; KIF14 (BioGRID) [PMID 31586073]; KIF1C (IntAct/BioGRID) [PMID 26496610]; KIF23 (BioGRID) [PMID 31586073]; KIF3A (IntAct/BioGRID) [PMID 26496610]; KIFC1 (BioGRID) [PMID 35271311]; KLHDC4 (IntAct) [PMID 32814053]; KMT2A (BioGRID) [PMID 12453419]; KPNA1 (IntAct/BioGRID) [PMID 10523667, 26344197, 35271311]; KPNA2 (IntAct/BioGRID) [PMID 9428644, 10523667, 11024021, 35271311, 35831314]; KPNA3 (IntAct/BioGRID) [PMID 10523667, 15057270, 35271311]; KPNA4 (IntAct/BioGRID) [PMID 10523667, 28514442, 33961781, 35271311].
RAN interacts with KPNA5 (IntAct/BioGRID) [PMID 15057270, 26344197]; KPNA6 (IntAct/BioGRID) [PMID 10523667, 26344197]; KPNB1 (BIND/IntAct/BioGRID/HPRD) [PMID 7615630, 8909533, 9045717, 9102465, 9135132, 9214382 and 14 more]; KRT222 (IntAct) [PMID 32814053]; L1TD1 (IntAct) [PMID 25702638]; LARS1 (BioGRID) [PMID 35831314]; LCK (IntAct/BioGRID) [PMID 15047060, 31980649]; LGALS9 (BioGRID) [PMID 31995728]; LHX5 (IntAct) [PMID 32814053]; LILRA3 (HPRD) [PMID 17158748]; LINC00518 (IntAct) [PMID 32814053]; LMNA (BioGRID) [PMID 35271311]; LMNB1 (BioGRID) [PMID 35271311]; LPAL2 (IntAct) [PMID 32814053]; LRPPRC (IntAct) [PMID 15047060]; LRRC56 (IntAct) [PMID 32814053]; LRRK2 (IntAct) [PMID 31046837]; MACROH2A1 (BioGRID/HPRD) [PMID 17158748]; MAD2L2 (BioGRID) [PMID 19753112, 32811646]; MAGOH (BioGRID) [PMID 23084401]; MAOB (IntAct) [PMID 32814053]; MAP1LC3B (BioGRID) [PMID 33545068]; MAPK13 (IntAct) [PMID 19135240]; MAPT (IntAct/BioGRID) [PMID 32357304, 35063084]; MARS1 (BioGRID) [PMID 35831314].
RAN interacts with MBD3 (BioGRID) [PMID 35831314]; MECOM (BioGRID) [PMID 23858473]; MED12 (BioGRID) [PMID 27684187]; METTL15 (IntAct) [PMID 32814053]; MLST8 (IntAct) [PMID 32814053]; MLXIP (IntAct/BioGRID) [PMID 30021884]; MME (IntAct) [PMID 15047060]; MRM1 (IntAct) [PMID 32814053]; MSL1 (BioGRID) [PMID 19650074]; MTA2 (BioGRID) [PMID 35831314]; MYBPHL (IntAct) [PMID 32814053]; MYC (IntAct/BioGRID) [PMID 10523667, 21179020, 29467282, 35013218, 36424410]; MYCN (BioGRID) [PMID 35013218]; MYL12A (IntAct) [PMID 15047060]; MYL6 (IntAct) [PMID 15047060]; NAA40 (BioGRID) [PMID 33916271]; NAALAD2 (HPRD) [PMID 11809816]; NCBP1 (IntAct/BioGRID/HPRD) [PMID 10786834, 32960270, 35271311, 35831314]; NCBP2 (BioGRID/HPRD) [PMID 10786834, 35831314]; NCL (IntAct/BioGRID) [PMID 15047060, 35831314]; NDC1 (BioGRID) [PMID 35271311]; NDN (IntAct/BioGRID) [PMID 32529326]; NEFL (IntAct) [PMID 16169070]; NEK7 (IntAct) [PMID 29748336]; NEK9 (BioGRID/HPRD) [PMID 12101123].
RAN interacts with NEMP1 (IntAct/BioGRID) [PMID 28514442, 33961781]; NEMP2 (IntAct/BioGRID) [PMID 28514442, 33961781]; NFKB1 (IntAct) [PMID 25609649]; NFKBIA (IntAct) [PMID 24855949]; NHLRC2 (BioGRID) [PMID 31594818]; NKX2-1 (BioGRID) [PMID 28192407]; NPM1 (IntAct) [PMID 15047060]; NR2C2 (BioGRID) [PMID 30463901]; NR3C1 (BioGRID) [PMID 10508170]; NR4A2 (IntAct) [PMID 20195357]; NSMF (HPRD) [PMID 16169070]; NTRK1 (BioGRID) [PMID 25921289]; NUDT1 (IntAct) [PMID 32814053]; NUMA1 (BioGRID) [PMID 35271311]; NUP107 (IntAct/BioGRID) [PMID 26496610, 35271311]; NUP133 (BioGRID) [PMID 35271311]; NUP153 (IntAct/BioGRID/HPRD) [PMID 10202161, 24855949, 26344197, 26496610, 28514442, 33961781 and 1 more]; NUP155 (BioGRID) [PMID 35271311]; NUP188 (BioGRID) [PMID 35271311]; NUP205 (BioGRID) [PMID 35271311]; NUP210 (BioGRID) [PMID 35271311]; NUP214 (IntAct/BioGRID) [PMID 28514442, 33961781, 35271311]; NUP35 (BioGRID) [PMID 35271311]; NUP37 (BioGRID) [PMID 35271311]; NUP42 (BioGRID) [PMID 35271311].
RAN interacts with NUP50 (BioGRID/HPRD) [PMID 12176322, 35271311]; NUP54 (IntAct/BioGRID) [PMID 32814053, 35271311]; NUP58 (BioGRID) [PMID 35271311]; NUP62 (IntAct/BioGRID) [PMID 28514442, 33961781, 35271311]; NUP85 (BioGRID) [PMID 35271311]; NUP88 (BioGRID) [PMID 35271311]; NUP93 (BioGRID) [PMID 35271311]; NUP98 (BioGRID) [PMID 35271311]; NUPR1 (IntAct/DIP/BioGRID) [PMID 16478804, 19650074, 32780723]; NUSAP1 (BioGRID) [PMID 35271311]; NUTF2 (IntAct/DIP/BioGRID/HPRD) [PMID 9533885, 10228171, 10567585, 10679025, 15057270, 15522285 and 9 more]; NXF1 (BioGRID/HPRD) [PMID 10228171, 12384575, 35271311, 35831314]; NXT2 (BioGRID) [PMID 35271311]; OBSL1 (BioGRID) [PMID 24711643]; OCRL (IntAct) [PMID 25107275]; OGFOD2 (IntAct) [PMID 32814053]; OGT (BioGRID) [PMID 35271311]; OPTN (BioGRID) [PMID 33545068]; OTUB1 (IntAct) [PMID 26752685]; OTUD7B (IntAct) [PMID 32814053]; P2RY6 (IntAct/BioGRID) [PMID 30833792]; PABPC1 (BioGRID) [PMID 35831314]; PABPC4 (BioGRID) [PMID 35831314]; PAK4 (BioGRID) [PMID 20805321]; PAN2 (BioGRID) [PMID 23398456].
RAN interacts with PARP1 (HPRD) [PMID 17158748]; PARP10 (BioGRID) [PMID 23473667]; PAX6 (IntAct/BioGRID) [PMID 26496610]; PCBP1 (BioGRID) [PMID 27684187]; PCNT (BioGRID) [PMID 35271311]; PER1 (IntAct) [PMID 32814053]; PFDN4 (BioGRID) [PMID 22863883]; PGR (IntAct) [PMID 33846359]; PHAX (BioGRID/HPRD) [PMID 10786834, 35831314]; PHB1 (IntAct/BioGRID) [PMID 15047060, 27025967]; PHF10 (BioGRID) [PMID 35271311]; PHF14 (HPRD) [PMID 17158748]; PHF23 (IntAct) [PMID 32814053]; PIH1D1 (BioGRID) [PMID 28515276]; PINK1 (BioGRID) [PMID 31300519]; PKIA (IntAct/DIP) [PMID 20972448]; POLA2 (IntAct) [PMID 32814053]; POLR1D (IntAct) [PMID 32814053]; POLR2I (IntAct) [PMID 32814053]; PPA1 (BioGRID) [PMID 35831314]; PPARA (IntAct) [PMID 32814053]; PPIA (BioGRID) [PMID 25678563]; PPME1 (BioGRID) [PMID 26499835]; PPP1CB (IntAct) [PMID 29748336]; PPP1R11 (IntAct) [PMID 32814053].
RAN interacts with PPP1R12A (IntAct) [PMID 24855949]; PPP1R13B (IntAct) [PMID 24855949]; PPP1R13L (IntAct) [PMID 24855949]; PPP1R21 (IntAct) [PMID 32814053]; PPP2R2B (IntAct) [PMID 19156129]; PRC1 (BioGRID) [PMID 31586073]; PRKAB2 (IntAct) [PMID 24625528]; PRKACB (BioGRID) [PMID 34244791]; PRKAR1A (BioGRID) [PMID 35831314]; PRKD3 (BioGRID) [PMID 35271311]; PRKN (BioGRID) [PMID 32929329, 35256949, 35509820]; PRMT1 (BioGRID) [PMID 34728620]; PRMT5 (HPRD) [PMID 17158748]; PSMA4 (BioGRID) [PMID 26344197]; PSMB5 (BioGRID) [PMID 26344197]; PTBP3 (IntAct) [PMID 22575643]; PTCH1 (BioGRID) [PMID 26885983]; PTMA (BioGRID/HPRD) [PMID 11310559]; PXN (BioGRID) [PMID 35831314]; QARS1 (BioGRID) [PMID 35831314]; RAB25 (BioGRID) [PMID 37232246]; RAB2B (IntAct) [PMID 32814053]; RAB4A (BioGRID) [PMID 37232246]; RAC1 (IntAct/BioGRID) [PMID 31980649]; RACK1 (IntAct) [PMID 15047060].
RAN interacts with RAD21 (BioGRID) [PMID 22145905]; RAE1 (BioGRID) [PMID 35271311]; RAF1 (BioGRID) [PMID 36244648]; RANBP1 (BIND/IntAct/BioGRID/HPRD) [PMID 7603572, 7882974, 7891706, 9111043, 9305944, 9315840 and 11 more]; RANBP10 (BioGRID/HPRD) [PMID 14684163]; RANBP2 (BIND/IntAct/BioGRID) [PMID 7603572, 10078529, 10318915, 11470507, 20547757, 21988832 and 5 more]; RANBP3 (IntAct/BioGRID/HPRD) [PMID 9637251, 11932251, 26344197]; RANBP6 (BioGRID) [PMID 26344197]; RANBP9 (BioGRID/HPRD) [PMID 9817760, 11470507]; RANGAP1 (IntAct/BioGRID/HPRD) [PMID 7744835, 8146159, 9219684, 10394366, 16428860, 20805321 and 4 more]; RANGRF (IntAct/BioGRID/HPRD) [PMID 10811801, 11290418, 28514442, 32814053, 33961781, 35271311]; RAPGEF3 (BioGRID) [PMID 20547757]; RARS1 (BioGRID) [PMID 35831314]; RBBP4 (IntAct/BioGRID) [PMID 32814053, 35831314]; RBBP5 (BioGRID) [PMID 35831314]; RBBP7 (BioGRID) [PMID 35831314]; RBM39 (BioGRID) [PMID 22939629, 28302793]; RBPMS (BioGRID) [PMID 34133714]; RBX1 (BioGRID) [PMID 30349055, 35831314]; RC3H1 (BioGRID) [PMID 26170170]; RCC1 (BIND/IntAct/BioGRID/HPRD) [PMID 1961752, 7882974, 7891706, 7988569, 10369786, 10811801 and 14 more]; RECQL4 (BioGRID) [PMID 29229926]; RELA (IntAct) [PMID 32814053]; RGPD1 (BioGRID) [PMID 33961781, 35271311]; RGPD2 (IntAct/BioGRID) [PMID 28514442, 33961781, 35271311].
RAN interacts with RGPD3 (BioGRID) [PMID 35271311]; RGPD4 (BioGRID) [PMID 33961781]; RGPD5 (IntAct/BioGRID/HPRD) [PMID 11774384, 21988832, 28514442, 33961781]; RGPD6 (IntAct/BioGRID/HPRD) [PMID 11774384, 21988832, 28514442, 33961781]; RGPD8 (IntAct/BioGRID) [PMID 28514442, 33961781, 35271311]; RGR (IntAct) [PMID 32814053]; RHEB (IntAct) [PMID 32814053]; RIN3 (BioGRID) [PMID 32552912]; RMC1 (IntAct/BioGRID) [PMID 33144569]; RNF10 (IntAct) [PMID 32814053]; RNF157 (BioGRID) [PMID 28655764, 36263220]; RNF2 (BioGRID) [PMID 24457600]; RNF38 (BioGRID) [PMID 35568845]; RNF4 (BioGRID) [PMID 32521226]; RNGTT (BioGRID) [PMID 35271311]; RPL11 (IntAct) [PMID 15047060]; RPL18 (IntAct) [PMID 15047060]; RPL22 (IntAct) [PMID 15047060]; RPL7 (IntAct/BioGRID) [PMID 15047060, 20828572]; RPL7A (IntAct) [PMID 15047060]; RPLP0 (IntAct) [PMID 15047060]; RPLP1 (IntAct) [PMID 15047060]; RPRD1B (BioGRID) [PMID 34133714]; RPS10 (IntAct) [PMID 15047060]; RPS12 (IntAct) [PMID 15047060].
RAN interacts with RPS13 (IntAct) [PMID 15047060]; RPS18 (IntAct) [PMID 15047060]; RPS19 (IntAct) [PMID 15047060]; RPS24 (IntAct) [PMID 15047060]; RPS3A (IntAct) [PMID 15047060]; RPS4X (IntAct) [PMID 15047060, 32814053]; RPS7 (IntAct) [PMID 15047060]; RPS8 (IntAct) [PMID 15047060]; RPS9 (IntAct) [PMID 15047060]; RPSA (IntAct) [PMID 15047060]; RPTOR (BioGRID) [PMID 25940091]; RSRC1 (IntAct) [PMID 32814053]; RUFY1 (BioGRID) [PMID 36282215]; RUSC1-AS1 (IntAct) [PMID 32814053]; S100A2 (BioGRID) [PMID 35831314]; SAP18 (BioGRID) [PMID 35831314]; SAP30 (BioGRID) [PMID 35831314]; SCP2 (IntAct) [PMID 32814053]; SECISBP2L (IntAct/BioGRID) [PMID 30021884]; SEMA4G (IntAct) [PMID 32814053]; SF3B6 (BioGRID) [PMID 22939629]; SFN (IntAct) [PMID 29748336]; SIN3A (BioGRID) [PMID 12453419, 35831314]; SIRT2 (BioGRID) [PMID 35066290]; SKIC2 (BioGRID) [PMID 26344197].
RAN interacts with SKIC8 (BioGRID) [PMID 35271311]; SLC16A11 (IntAct) [PMID 28666119]; SLC26A6 (IntAct/BioGRID) [PMID 30021884]; SLFN12 (IntAct) [PMID 32814053]; SLX1A (IntAct/BioGRID) [PMID 19596235]; SLX1B (IntAct/BioGRID) [PMID 19596235]; SLX4 (IntAct) [PMID 19596235]; SMAD1 (BIND/HPRD) [PMID 15761153]; SMAD2 (BIND/IntAct) [PMID 15761153, 20195357]; SMAD3 (IntAct) [PMID 29748336]; SMARCA2 (BioGRID) [PMID 12453419, 35831314]; SMARCA5 (BioGRID) [PMID 35831314]; SMARCB1 (BioGRID) [PMID 11782423, 35271311, 35831314]; SMARCC1 (BioGRID) [PMID 35831314]; SMARCC2 (BioGRID) [PMID 35271311, 35831314]; SMARCE1 (BioGRID) [PMID 35271311]; SMG6 (IntAct) [PMID 32814053]; SMURF2 (BIND/HPRD) [PMID 15761153]; SNCA (IntAct/BioGRID) [PMID 32814053, 36634849]; SNF8 (IntAct) [PMID 32814053]; SNIP1 (BioGRID) [PMID 30404004]; SNRPD1 (IntAct) [PMID 29748336]; SNRPD2 (IntAct) [PMID 29748336]; SNRPD3 (IntAct) [PMID 29748336]; SNRPE (IntAct) [PMID 29748336].
RAN interacts with SNUPN (IntAct/DIP/BioGRID) [PMID 10209022, 23850451, 35831314]; SNW1 (IntAct) [PMID 32814053]; SON (BioGRID) [PMID 22939629]; SOX2 (BioGRID) [PMID 34732716]; SPAG7 (IntAct/BioGRID) [PMID 30021884]; SPAG8 (HPRD) [PMID 15014887]; SPATS1 (IntAct) [PMID 32814053]; SPCS3 (BioGRID) [PMID 35271311]; SPRED1 (IntAct) [PMID 32814053]; SPRTN (BioGRID) [PMID 33567341]; SPRY4 (IntAct) [PMID 32814053]; SPRYD7 (IntAct) [PMID 32814053]; SPSB1 (IntAct) [PMID 32814053]; SQLE (BioGRID) [PMID 35271311]; SREBF2 (IntAct) [PMID 15057270, 18845677]; SRSF10 (BioGRID) [PMID 34316707]; SRSF3 (IntAct) [PMID 29748336]; SSRP1 (IntAct/HPRD) [PMID 12101123, 15047060]; STAU1 (BioGRID) [PMID 23125841, 30948266]; STIP1 (BioGRID) [PMID 35831314]; STXBP2 (BioGRID) [PMID 35831314]; STYX (BioGRID) [PMID 28675297]; SUMO1 (BioGRID) [PMID 35271311]; SUMO2 (BioGRID) [PMID 32786267]; SUMO3 (BioGRID) [PMID 35271311].
RAN interacts with SUZ12 (BioGRID) [PMID 24457600]; SVBP (IntAct) [PMID 29748336]; SYMPK (IntAct/BioGRID) [PMID 32814053, 35831314]; SYNCRIP (IntAct) [PMID 32814053]; SYTL2 (BioGRID) [PMID 35831314]; TAF6 (BioGRID) [PMID 12453419, 35831314]; TCAP (IntAct) [PMID 32814053]; TEN1 (IntAct) [PMID 32814053]; TENT5B (IntAct) [PMID 32814053]; TERF1 (IntAct) [PMID 32814053]; TFAP4 (BioGRID) [PMID 19505873]; TFCP2 (BioGRID) [PMID 31501420]; TGFBR1 (BIND) [PMID 15761153]; TIPARP (BioGRID) [PMID 35439318]; TMEFF2 (IntAct) [PMID 32814053]; TNKS (IntAct) [PMID 24855949]; TNPO1 (BIND/IntAct/BioGRID) [PMID 10353245, 10944119, 11024021, 12384575, 15047060, 22939629 and 2 more]; TNPO2 (IntAct/BioGRID/HPRD) [PMID 12384575, 32296183, 35271311, 35831314]; TOP1 (HPRD) [PMID 17158748]; TP53 (BioGRID) [PMID 32807901]; TP53BP1 (IntAct) [PMID 32814053]; TP53BP2 (IntAct) [PMID 24855949]; TPR (BioGRID) [PMID 22939629]; TRA2B (IntAct/BioGRID) [PMID 22939629, 29748336]; TRIM14 (BioGRID) [PMID 29053956].
RAN interacts with TRIM23 (IntAct/BioGRID) [PMID 32814053, 35844135]; TRIM31 (BioGRID) [PMID 34650049]; TRIM67 (BioGRID) [PMID 36215168]; TRIM69 (IntAct) [PMID 32814053]; TRPV4 (IntAct) [PMID 24855949]; TSNAX (BioGRID) [PMID 35831314]; TUBA1A (IntAct) [PMID 15047060]; TUBA4A (IntAct) [PMID 29748336]; TUBB (IntAct) [PMID 15047060, 29748336]; TUBB4B (IntAct) [PMID 29748336]; TUFM (BioGRID) [PMID 35831314]; TYK2 (IntAct/BioGRID) [PMID 25852190]; U2AF1 (BioGRID) [PMID 22939629]; U2AF2 (BioGRID) [PMID 26641092]; UBB (IntAct) [PMID 15047060]; UBE2A (IntAct) [PMID 32814053]; UBE2I (IntAct/BioGRID) [PMID 26496610, 28514442, 33961781, 35271311]; UBE2M (BioGRID) [PMID 28581483]; UBE2O (BioGRID) [PMID 36273042]; UCHL1 (IntAct) [PMID 32814053]; UFL1 (BioGRID) [PMID 32807901]; UGGT1 (BioGRID) [PMID 35271311]; UNC93B1 (IntAct/BioGRID) [PMID 30833792]; USP14 (BioGRID) [PMID 30425250]; VCAM1 (IntAct/BioGRID) [PMID 19738201, 22623428].
RAN interacts with VCP (BioGRID) [PMID 35562734]; VDAC1 (IntAct) [PMID 15047060]; VDAC2 (IntAct) [PMID 15047060]; VDAC3 (IntAct) [PMID 15047060]; VIM (IntAct) [PMID 15047060]; VIRMA (BioGRID) [PMID 29507755]; VPS26A (IntAct) [PMID 29748336]; VPS29 (IntAct) [PMID 29748336]; VPS35 (IntAct) [PMID 29748336]; VPS54 (IntAct) [PMID 32814053]; VRK1 (IntAct) [PMID 18617507]; VRK2 (IntAct) [PMID 18617507]; VRK3 (IntAct) [PMID 18617507]; WBP1L (IntAct) [PMID 32814053]; WDR5 (IntAct/BioGRID) [PMID 29748336, 33022573, 35831314]; WDR77 (IntAct/HPRD) [PMID 17158748, 32814053]; XPO1 (BioGRID/HPRD) [PMID 9323133, 10779340, 10786834, 10944119, 12070164, 20026644 and 8 more]; XPO4 (BioGRID/HPRD) [PMID 10944119]; XPO5 (IntAct/BioGRID/HPRD) [PMID 11777942, 15254228, 20951941]; XPO6 (BioGRID) [PMID 14592989]; XPO7 (IntAct/BioGRID) [PMID 11024021, 29748336, 32296183]; XPOT (IntAct/BioGRID/HPRD) [PMID 9660920, 10944119, 11024021, 12138183, 32296183]; XRCC1 (BioGRID) [PMID 20805321]; XRCC5 (HPRD) [PMID 17158748]; XRCC6 (HPRD) [PMID 17158748].
RAN interacts with YAP1 (BioGRID) [PMID 25796446, 31501420]; YBX1 (IntAct) [PMID 15047060]; YIF1A (IntAct) [PMID 32814053]; YWHAE (IntAct) [PMID 29748336]; YWHAG (IntAct) [PMID 29748336]; ZBTB14 (IntAct) [PMID 32814053]; ZBTB8OS (IntAct) [PMID 32814053]; ZC2HC1C (IntAct) [PMID 32814053]; ZC3H18 (BioGRID) [PMID 29298432]; ZC3H7A (BioGRID) [PMID 30995489]; ZNF346 (HPRD) [PMID 15254228]; ZNF597 (IntAct) [PMID 32814053]; ZNF829 (IntAct) [PMID 32814053]; ZNG1C (IntAct) [PMID 32814053]; ZRANB1 (BioGRID) [PMID 35944360].
RAN is in a complex with CHD3 (CORUM) [PMID 12453419]; CPSF2 (CORUM) [PMID 12453419]; CSE1L (CORUM) [PMID 9323134]; EFTUD2 (CORUM) [PMID 12453419]; EIF1AX (CORUM) [PMID 11447110]; HDAC1 (CORUM) [PMID 12453419]; HDAC2 (CORUM) [PMID 12453419]; IPO13 (CORUM) [PMID 11447110]; KDM1A (CORUM) [PMID 12453419]; KMT2A (CORUM) [PMID 12453419]; KPNA2 (CORUM) [PMID 9323134]; KPNB1 (CORUM) [PMID 9323134, 10037787]; MBD3 (CORUM) [PMID 12453419]; MTA2 (CORUM) [PMID 12453419]; NCBP1 (CORUM) [PMID 10786834]; NCBP2 (CORUM) [PMID 10786834]; NXF1 (CORUM) [PMID 12384575]; PHAX (CORUM) [PMID 10786834]; RANBP1 (CORUM) [PMID 10037787]; RBBP4 (CORUM) [PMID 12453419]; RBBP5 (CORUM) [PMID 12453419]; RBBP7 (CORUM) [PMID 12453419]; SAP18 (CORUM) [PMID 12453419]; SAP30 (CORUM) [PMID 12453419]; SIN3A (CORUM) [PMID 12453419].
RAN is in a complex with SMARCA2 (CORUM) [PMID 12453419]; SMARCA5 (CORUM) [PMID 12453419]; SMARCB1 (CORUM) [PMID 12453419]; SMARCC1 (CORUM) [PMID 12453419]; SMARCC2 (CORUM) [PMID 12453419]; SNUPN (CORUM) [PMID 10209022]; SYMPK (CORUM) [PMID 12453419]; TAF1 (CORUM) [PMID 12453419]; TAF12 (CORUM) [PMID 12453419]; TAF6 (CORUM) [PMID 12453419]; TAF9 (CORUM) [PMID 12453419]; TBP (CORUM) [PMID 12453419]; TNPO2 (CORUM) [PMID 12384575]; WDR5 (CORUM) [PMID 12453419]; XPO1 (CORUM) [PMID 10209022, 10786834].